# LZTS2

Organism: Homo sapiens
Source: Enrichr library BioPlex 2017
Set type: proteins that physically interact with the named protein or belong to its complex
Resource: http://bioplex.hms.harvard.edu/

Genes (60):
CPSF4 DYRK1A ACAD11 SBF1 GTF2H1 CTC1 MYO9A PLCG1 TROAP TTLL4 SIPA1L1 PIP4K2B MTCL2 NUDT15 PIP4K2A CCDC12 C2CD5 ZNF785 POLR1E ASPM NCAPH2 APC RHPN1 HIC2 ZMYM1
ISCA1 POLR1G NBN ZMYM6 HIPK2 SIPA1L2 ZNF324 CEP290 CRNKL1 KIF7 ELOA TSSC4 RECQL4 MIS18BP1 CEP131 WDR33 SESTD1 TTC31 AGAP3 PIP4K2C SSX2IP UNC119 ERCC3 SMC2 SIPA1L3
NCAPD3 RAB11FIP5 IQCN AGAP1 ZNF408 EAPP ZNF644 LZTS1 DYRK1B AMPD2
